Organism: Mus musculus
Source: Enrichr library TargetScan microRNA 2017
Set type: predicted targets of a microRNA
Resource: http://www.targetscan.org/

Genes (498):
Sec16a, Slc49a4, Psd3, Hcfc2, Ptafr, Zfp629, Sox9, BAGE3, Dlgap2, Arrb1, ZNF777, Lrig1, Ap1ar, ISY1-RAB43, Tmem184a, Gspt1, BAGE2, Dnm3, Mlec, Fbxo25, Slc8a2, B4galt7, Ttbk1, Clmn, Dlgap4,
Cyth3, Cyyr1, Sfmbt2, Gga3, Crh, BAGE5, Dlg2, Cadm2, Vsig10, Wnt5a, Kpna6, Ccnj, Ankrd29, Mme, Fat3, Itpk1, Dlx3, Micos10, Slc30a9, Rara, Thap2, Dtwd2, Tiam1, Tmem25, Rnf4,
Eeig1, Cntn1, Tdg, Rbm19, P2rx7, Pik3cd, Tysnd1, Unc13d, Prxl2b, Dpy19l4, Fbxo45, Slc24a2, Rab15, Gnaq, Wfikkn2, Igfbp6, Sstr2, Ncald, Zfp704, Scn5a, Tenm4, Dcp2, Ncoa3, Cdc50a, Nrip1,
Tubb4a, Stk35, Gpihbp1, Glis3, Cisd3, Rapgefl1, Lpcat4, Igf2bp2, Fbxo21, Tnrc6a, Sprn, Ing5, Pdpk1, Hsd11b2, Spag16, Arhgap36, Xylt2, Plpp5, Nfam1, Grik3, Ankrd13a, Thrap3, Xkr5, Serinc5, Atxn1,
Clip1, Ildr2, Pdpr, Ctso, Mllt3, Slc25a25, Myrip, Kmt2a, Eeig2, Ipmk, Rab13, Nol6, Rmnd5a, Gosr2, Slc44a2, Mprip, Cdh6, Nr5a2, Fkbp5, C1ORF50, Trpc4ap, Bet1l, Acp3, Dusp10, FUT6,
Kcnq3, Sdc3, Epb41l4b, Atp6v1e1, Tbc1d24, Rras2, Lrrfip1, Neto1, Podn, Pml, Aif1l, Anks4b, Ier5, Tada2b, Rasal2, Cacna1e, Kcna1, Sec24c, Cldn18, Spag9, Kansl3, Eid2, Calm3, Dusp5, Fkrp,
Chrna7, Nefh, Ltbp2, Kctd15, Cxcl14, Crebl2, Clip3, Rtn4rl1, Ralbp1, Cd47, Kcnt1, Sirt3, CHRFAM7A, LCE2D, Ppm1l, Hs6st1, Snx6, Plekhh1, Fzd7, Nacc2, Popdc1, Amigo2, Cerk, Bahcc1, Corin,
Caskin1, Neurod4, Otud3, Nme1, Tep1, Zmynd11, Chi3l1, Tmem87b, Tmem91, Htr2b, Rbms2, Fmnl1, Larp4b, Atf7ip2, LCE2C, Bicd2, Edem3, Tmem94, Fmo2, Slc7a2, Prdm6, Atg7, C20ORF202, Pax7, Cit,
Cntnap4, Ncbp2, Slc30a6, Syt13, Tat, Dmp1, Dagla, Rnf26, Nynrin, Cnnm1, Isy1, Pde4d, Smg5, Igfbp5, Klhl18, Cep85, Mbnl1, Mmgt1, Ttc23l, Map3k2, Efhd2, Ptgdr, Cbarp, Trnau1ap, Zdhhc15,
Alx4, Tnpo2, Acta1, Prkag3, Pou6f1, Atoh8, Aifm3, Arhgef17, Krt4, Hnrnpdl, Spata13, Chml, Slc4a7, Myo9b, Cops6, Spata18, Cand2, Ntsr2, Fank1, Dnajb1, Cd320, Smim3, Armc8, Scn3b, Gda,
Ing3, Epg5, Dbt, Niban2, Slc22a23, Pmp22, Lyrm7, Lrrc55, Pip5k1a, Cdkn2b, Sash1, Fgl2, 4933427D14Rik, Tmod1, Hipk2, C17ORF58, Rnf24, Kat14, Glg1, Gpc4, Fgd1, Samd12, CYP21A2, Atp8b4, Cacna1c,
Setx, Elf4, Frat1, Irak2, Gosr1, Bmpr1b, Reps2, Prss53, Arhgap28, Zfp667, Pigk, Zfp512b, Galnt14, Sspn, Gnpda1, Tmem201, Khdc4, Stxbp1, Pus1, Abtb1, Glis2, Grm2, Krt10, Zfhx4, Polr3f,
Sptb, Il2ra, Mrc2, D630045J12Rik, Trappc5, Gpx8, Mvb12b, Cds1, Foxn3, Zmiz1, Rab43, Usp12, Fbxo28, Hs3st2, Runx1, Mab21l3, Tomm40l, Tgfbr1, Dhx38, Pfkfb2, Ino80d, Slc66a2, Srbd1, Dip2c, Spns2,
Ankrd46, Peg10, Creb3l2, Phc3, Sfmbt1, Ndst1, Slc38a12, Sorcs3, Slc1a2, Ubash3b, Fam107a, Tbc1d13, Arfgap3, Cldn19, C5ORF56, Fat1, Dedd2, Usp24, Xylb, Nlgn3, Pctp, Aak1, Syp, Derl3, Parp16,
Mafg, Polr3c, Stk32c, Bmp7, Entr1, Chmp4b, Ncs1, Igsf3, Jph2, Cryzl1, Lpp, Ssh2, Rab11fip4, Sppl3, Chd1, Mrm1, Sp2, Psmd5, Entpd7, C11ORF49, Angptl2, Lypd6b, Sipa1, Mbnl3, Lrp4,
Aup1, Mturn, Nlgn2, Limk1, Ephb2, Ereg, Vangl2, Lacc1, Nkain1, Ajap1, Dclk1, Cxcl10, Gprin1, Gcc1, Mlx, Slc12a6, Klrg1, Prr15l, Brap, Atp7a, Rab3il1, Gramd1c, Chdh, C6ORF89, Kif3b,
Mapre3, Agap1, Btrc, Tnfaip3, Slc16a6, Ccdc117, C11ORF98, Septin11, Zfp568, Pgap1, Itgae, Sema6a, Cygb, Tcf3, Nphp3, Usp48, Dip2a, Gtf2h1, BAGE4, Gchfr, Tnrc6c, Socs5, Exoc7, Saxo6, Sys1,
Col11a1, Vat1, Spast, Klhl5, Tbc1d14, Nfix, Cdh2, Trmt10a, Grk3, Zfat, Jade1, Tet2, Slc41a3, Setd5, Mrpl22, Snx18, Lrrc15, Celsr2, Lrp8, Lad1, Alpk3, Ado, Rtn2, Kidins220, Cacna1i,
Riox2, Ppp2r2b, Ippk, Treml4, Foxe1, Pafah1b2, Ascc3, Klhl25, Eid2b, Upf1, Zdhhc21, Atg9a, Rhbdl3, Tacc1, Hnf4a, Vps41, Fam3c, Clcc1, Tcf4, Stpg1, C2cd2l, Slc9d1, Umodl1, Grik5, Mcm9,
Creb3l1, Foxr2, Ccbe1, Nsl1, Selenoi, Atg2b, Smpd3, Tbc1d22b, Akap11, Zcchc7, Zfp768, Sel1l, Galnt1, Hs6st2, Ctc1, Cc2d2b, Tjp1, Ammecr1, Ubn2, Jdp2, Aarsd1, Phf2, Gfra2

Gene set: mmu-miR-676
